# CHEMBL117108

Organism: Homo sapiens
Source: DSigDB
Evidence: ChEMBL activity

Targets (1):
- GBA1 (glucosylceramidase beta 1): Potency 501.2 nM; Potency 7127.1 nM; Potency 5661.3 nM
